# Chst1

Organism: Mus musculus
Source: miEAA, NPInter mature

microRNAs (14):
mmu-miR-150-3p mmu-miR-182-5p mmu-miR-1897-3p mmu-miR-3072-3p mmu-miR-3472 mmu-miR-350-3p mmu-miR-421-3p mmu-miR-547-3p mmu-miR-664-3p mmu-miR-693-3p mmu-miR-706 mmu-miR-711 mmu-miR-717 mmu-miR-96-5p
